regulation of anatomical structure morphogenesis
Xenopus tropicalis, Gene Ontology annotations

Any process that modulates the frequency, rate or extent of anatomical structure morphogenesis.

Identifier: GO:0022603
Synonyms: regulation of morphogenesis
Parent terms: is a regulation of developmental process
Regulates: regulates anatomical structure morphogenesis
Child terms with annotated genes: regulation of gastrulation (1); regulation of mitochondrial fusion (2); regulation of cell morphogenesis (50); regulation of angiogenesis (27); regulation of dendrite morphogenesis (10); regulation of axonogenesis (20); regulation of dendritic spine morphogenesis (10); regulation of mitochondrial fission (7); regulation of morphogenesis of an epithelium (1); regulation of animal organ morphogenesis (1); negative regulation of blood vessel morphogenesis (12)
Aspect: biological process
Evidence codes: IEA electronic annotation

Genes annotated directly: acts upstream of or within, IEA (6):
- robo3 (roundabout guidance receptor 3)
- robo1 (roundabout guidance receptor 1)
- hgf (hepatocyte growth factor)
- LOC100487584 (uncharacterized LOC100487584)
- robo2 (roundabout guidance receptor 2)
- celsr2 (cadherin EGF LAG seven-pass G-type receptor 2)

Further genes annotated to more specific terms (114):
adgrb1, adgrb2, adgrb3, aggf1, aplnr, arhgap32, arhgap33, arhgap35, arhgap44, brwd1, brwd3, cdc42ep1, cdc42ep2, cdc42ep3, cdc42ep4, cdc42ep5, cemip2, chodl, cnmd, dbn1, dbnl, efhc2, egfl6, ermn, ezr,
fam171a1, fmnl1, fmnl2, fmnl3, foxi1, gata2, hecw1, ism1, kctd12, kdr, kdrl, kndc1, krit1, LOC100485014, LOC100493774, LOC101734770, LOC116408406, LOC116412398, LOC733735, lrrc4c, lzts1, lzts3, marchf5, mff, mief1,
mief2, msn, mtdh, mul1, mydgf, myh7b, myo10, nedd4l, nf2, pak1, pak2, pak3, palm, palm2akap2, palm3, palmd, parva, parvb, parvg, pgam5, phip, plxnb1, plxnb2, plxnb3, plxnc1,
plxnd1, popdc1, ppp1r16b, rac2, rac3, rapgef3, rdx, rhobtb1, rhobtb2, rhog, rhog2, rhou, rhov, rnf207, rufy3, sars1, sema4d, serpine1, serpinf1, sipa1l1, srcin1, ss18l1, tanc2, tek, thbs1,
thbs2, tiam1, tie1, tnmd, ulk1, ulk2, vash1, vash2, vat1, vil1, wnt11, XB5822256, yme1l1, zfyve27
